Relations of Homo sapiens ATCAY in curated interaction databases, through Pathway Commons

ATCAY interacts with APP (BioGRID) [PMID 21832049]; FATE1 (BioGRID) [PMID 26871637]; GLS (BioGRID) [PMID 18628984]; KLC1 (IntAct/BioGRID) [PMID 32296183]; PIN1 (BioGRID) [PMID 18628984]; STUB1 (IntAct/BioGRID) [PMID 16275660]; UBE2D2 (IntAct) [PMID 16275660].